# vesicle transport along actin filament

Organism: Bos taurus
Source: Gene Ontology annotations
Aspect: biological process
Evidence codes: IEA electronic annotation

Movement of a vesicle along an actin filament, mediated by motor proteins.

Genes annotated directly (2):
- MYO5A (myosin VA): involved in, IEA
- FNBP1L (formin binding protein 1 like): involved in, IEA

Identifier: GO:0030050
Parent terms: is a actin filament-based movement; is a actin filament-based transport; is a vesicle cytoskeletal trafficking
